Pathway: IRS activation
Species: Rattus norvegicus
Database: Reactome, Enrichment Map gene sets
Identifier: 10183993
Note: members projected from human orthologs

Genes (5):
Grb10, Ins1, Insr, Irs1, Irs2
